mitotic recombination (GO:0006312)
Drosophila melanogaster, FlyEnrichr library GO Biological Process 2018

Set type: genes annotated to a Gene Ontology biological process

Genes (9):
- spn-A (spindle A)
- Gen (XPG-like endonuclease)
- CG3436 (uncharacterized protein)
- rad50 (rad50)
- Brca2 (BRCA2, DNA repair associated)
- spn-D (spindle D)
- spel1 (spellchecker1)
- Ercc1 (Ercc1)
- mus201 (mutagen-sensitive 201)
